Acid Phosphatase Deficiency
Rattus norvegicus, Rat Genome Database disease ontology annotations

Identifier: DOID:9006216
Parent terms: is a inherited metabolic disorder
Evidence codes: ISO sequence orthology

Genes annotated directly (1):
- Acp2 (acid phosphatase 2, lysosomal): ISO from CTD; ISO from OMIM
